Gene set: DYNC1LI2
Species: Homo sapiens
Database: Harmonizome dataset Pathway Commons Protein-Protein Interactions
Description: dynein, cytoplasmic 1, light intermediate chain 2. Cytoplasmic dynein is a microtubule-associated motor protein (Hughes et al., 1995 [PubMed 7738094]). See DYNC1H1 (MIM 600112) for general information about dyneins.[supplied by OMIM, Mar 2008] (NCBI Entrez Gene Database, 1783)
Link: http://www.ncbi.nlm.nih.gov/gene/1783
Set type: interacting protein
Association: protein-protein associations from low-throughput or high-throughput protein-protein interaction data
Measurement: association by data aggregation

Genes (1954):
AAK1, AARS1, ABCD1, ABCD3, ABCF1, ABCF3, ABI1, ABR, ACACA, ACADVL, ACAP2, ACBD5, ACIN1, ACLY, ACOT11, ACOT8, ACOX1, ACP1, ACSF2, ACSL1, ACSL3, ACSL4, ACSL5, ACTB, ACTG1,
ACTG2, ACTL6A, ACTN1, ACTN2, ACTN3, ACTN4, ACTR1A, ACTR2, ADAM10, ADAP1, ADD1, ADD3, ADK, ADNP, ADRM1, AFG2A, AFG2B, AFG3L2, AGGF1, AGK, AGPAT5, AGPS, AGRN, AHCY, AHNAK,
AIDA, AIFM1, AIMP1, AIMP2, AIP, AKAP8, AKAP8L, AKT1, AKT1S1, ALAD, ALB, ALDH18A1, ALDH1B1, ALDH1L2, ALDH2, ALDH3A2, ALYREF, AMBRA1, ANAPC1, ANAPC2, ANAPC7, ANKFY1, ANKRD11, ANLN, ANP32A,
ANXA1, ANXA11, ANXA2, ANXA3, ANXA4, ANXA5, ANXA6, ANXA7, ANXA9, AP1B1, AP1G1, AP1M2, AP1S1, AP2A1, AP2A2, AP2B1, AP2M1, AP3B1, AP3D1, AP3M1, AP3S1, APBB1IP, APEH, API5, APMAP,
APOB, APP, APPL2, AQR, ARAF, ARAP1, ARAP3, ARB2A, ARCN1, ARF1, ARF3, ARF4, ARF5, ARF6, ARFGEF1, ARFGEF2, ARFIP1, ARFRP1, ARG1, ARGLU1, ARHGAP1, ARHGAP17, ARHGAP18, ARHGAP35, ARHGAP4,
ARHGAP8, ARHGEF1, ARHGEF10L, ARHGEF2, ARHGEF26, ARHGEF7, ARID1A, ARL1, ARL15, ARL2, ARL5A, ARL6IP1, ARL8A, ARL8B, ASAH1, ASPSCR1, ATAD1, ATAD3A, ATAD3B, ATAD3C, ATG3, ATG5, ATG7, ATL3, ATM,
ATP1A1, ATP1A2, ATP1A3, ATP1A4, ATP1B3, ATP2A1, ATP2A2, ATP2A3, ATP2B1, ATP2B2, ATP2B3, ATP2B4, ATP4A, ATP5F1A, ATP5F1B, ATP5F1C, ATP5PB, ATP5PO, ATP6V0C, ATP6V0D1, ATP6V1A, ATP6V1B2, ATP6V1C1, ATP6V1C2, ATP6V1D,
ATP6V1E1, ATP6V1G1, ATP6V1H, ATR, ATRX, ATXN10, AUP1, AURKA, AURKB, AZI2, B3GAT3, B3GNT1, BABAM1, BABAM2, BAG6, BAIAP2, BAZ1A, BAZ1B, BCAP29, BCAP31, BCAS2, BCCIP, BCL7C, BCLAF1, BET1,
BID, BIN1, BLM, BLOC1S1, BLOC1S2, BLOC1S4, BLOC1S5, BLOC1S6, BMP2K, BNIP1, BRD2, BRD4, BRD7, BRD8, BRIX1, BTAF1, BUB1, BUB1B, BUB3, BZW1, BZW2, CAB39, CACYBP, CAD, CADPS2,
CALCOCO2, CALM1, CALR, CAMK1D, CAMK2D, CAMK2G, CAMKK2, CAND1, CANX, CAP1, CAPG, CAPN2, CAPRIN1, CAPZA1, CAPZB, CARD10, CARD9, CARS1, CASK, CAT, CAVIN1, CCDC50, CCNB1, CCNC, CCND1,
CCNT1, CCT2, CCT3, CCT4, CCT5, CCT6A, CCT7, CCT8, CD9, CDC16, CDC20, CDC23, CDC27, CDC37, CDC42, CDC42BPB, CDC42BPG, CDC42SE2, CDC5L, CDC73, CDH1, CDIPT, CDK1, CDK11A, CDK12,
CDK19, CDK3, CDK4, CDK5, CDK9, CDKN2AIP, CENPV, CERS1, CFL1, CHD1L, CHD3, CHD4, CHD7, CHD8, CHEK1, CHERP, CHI3L1, CHLSN, CHMP1A, CHMP1B, CHMP2A, CHMP4B, CHMP5, CHMP6, CHP1,
CIB1, CIP2A, CISD2, CIZ1, CKAP4, CKAP5, CLASP1, CLASP2, CLCC1, CLCN7, CLGN, CLIC1, CLINT1, CLN5, CLP1, CLPB, CLPTM1, CLPX, CLTA, CLTC, CNN2, CNOT1, CNOT10, CNOT11, CNOT12,
CNOT3, CNOT9, CNPY3, COG3, COG4, COG5, COL8A1, COLGALT1, COMMD3, COMT, COPA, COPB1, COPB2, COPE, COPG1, COPG2, COPS3, COPS5, COPS6, COPZ1, CORO7, CPLX1, CPNE1, CPNE3, CPSF1,
CPSF2, CPSF3, CPSF4, CPSF6, CPSF7, CPT1A, CREB3L2, CSDE1, CSE1L, CSK, CSNK1A1, CSNK1D, CSNK2A1, CSNK2A2, CSTF1, CSTF3, CTNNA1, CTNNB1, CTNND1, CTPS1, CTPS2, CTSA, CTTN, CTTNBP2NL, CUL1,
CUL3, CUL4A, CUL4B, CUX1, CWC15, CYB5R3, CYFIP1, CYFIP2, CYP51A1, CYRIA, CYRIB, CYTH1, CYTH2, CYTH3, DARS1, DCAF7, DCD, DCTN1, DCTN2, DCTN3, DDB1, DDOST, DDR1, DDX1, DDX17,
DDX19A, DDX19B, DDX20, DDX21, DDX23, DDX39A, DDX39B, DDX3X, DDX41, DDX42, DDX46, DDX47, DDX5, DDX6, DEFA1, DEPDC7, DGKK, DGKQ, DHCR24, DHCR7, DHRS7, DHRS7B, DHX15, DHX8, DHX9,
DIAPH1, DIAPH3, DIDO1, DLAT, DLST, DMAP1, DMTN, DNAJA1, DNAJA2, DNAJB12, DNAJC10, DNAJC13, DNAJC9, DNM1, DNM1L, DNM2, DNM3, DNMBP, DOCK1, DOCK2, DOCK5, DOCK6, DOCK8, DOP1B, DPF2,
DPM1, DPYSL2, DRG1, DSC1, DSG1, DSP, DST, DSTN, DTNBP1, DTYMK, DUSP23, DUSP3, DYNC1H1, DYNC1I2, DYNC1LI1, DYNC2I1, DYNC2I2, DYNLL1, DYNLL2, DYNLRB1, DYNLT1, DYNLT3, EBNA1BP2, ECPAS, ECSIT,
ECT2, EDC4, EEA1, EEF1A1, EEF1D, EEF1G, EEF2, EEFSEC, EFTUD2, EGFR, EHD1, EHD4, EHMT1, EIF2B1, EIF2B2, EIF2B3, EIF2B4, EIF2B5, EIF2D, EIF2S1, EIF2S2, EIF2S3, EIF3A, EIF3B, EIF3C,
EIF3D, EIF3E, EIF3F, EIF3G, EIF3H, EIF3I, EIF3K, EIF3L, EIF4A1, EIF4A2, EIF4A3, EIF4G1, EIF4G2, EIF4G3, EIF5B, ELAVL1, ELF2, ELMO2, ELMO3, ELP1, EMD, EML3, ENAH, ENO1, EPB41L2,
EPB41L3, EPB41L5, EPCAM, EPHA2, EPHB2, EPHX1, EPPK1, EPRS1, EPS8, EPS8L2, EPS8L3, ERAL1, ERAP1, ERBB3, ERBIN, ERCC1, ERCC6L, ERGIC1, ERGIC2, ERGIC3, ERLIN1, ERLIN2, ESYT1, ESYT2, ETF1,
ETHE1, ETV6, EWSR1, EXOC1, EXOC2, EXOC3, EXOC4, EXOC5, EXOC6, EXOC7, EXOC8, EXOSC10, EXOSC6, EXPH5, EZR, FAF1, FAF2, FAM120A, FANCD2, FANCI, FAR1, FAR2, FASN, FBXO22, FBXO30,
FBXO38, FDFT1, FEN1, FER, FERMT1, FGD3, FGD4, FHOD1, FIG4, FIP1L1, FKBP8, FLG2, FLII, FLNA, FLNB, FLOT1, FNBP1L, FNTA, FOLR1, FRMPD3, FUBP1, FUS, FYTTD1, G3BP1, G3BP2,
G6PD, GAA, GADD45GIP1, GAK, GALC, GALK1, GANAB, GAPDH, GAPVD1, GARS1, GART, GATAD2A, GATAD2B, GBA1, GBF1, GCN1, GDI2, GDPD1, GEMIN4, GEMIN5, GEMIN6, GFPT1, GFPT2, GIGYF2, GLCCI1,
GLUD1, GLYR1, GM2A, GMPS, GNA11, GNA12, GNA13, GNA14, GNAI1, GNAI2, GNAI3, GNAL, GNAO1, GNAQ, GNAS, GNAT3, GNB1, GNB3, GNL3, GNPAT, GOLGA2, GOLGA7, GOLGB1, GOLIM4, GOLPH3,
GOLPH3L, GOLT1B, GOPC, GOSR1, GOSR2, GPAT4, GPHN, GPRC5A, GPS2, GRB2, GRIPAP1, GRK2, GRK3, GRTP1, GRWD1, GSDME, GSK3A, GSK3B, GSN, GSPT1, GTF2I, GTF3C1, GTF3C2, GTF3C3, GTF3C4,
GTF3C5, GTPBP1, GTPBP4, GULP1, GYS1, H1-1, H4C6, HACD3, HADHA, HADHB, HARS1, HAT1, HAUS1, HAUS3, HAUS7, HAX1, HBS1L, HCFC1, HDAC1, HDAC2, HDAC6, HDLBP, HEATR1, HEATR3, HEBP1,
HECTD1, HELLS, HGS, HIC2, HIP1, HIP1R, HIRA, HLA-A, HLA-B, HLA-C, HLA-DPA1, HLA-DPB1, HLA-DQA1, HLA-DQA2, HLA-DQB1, HLA-DQB2, HLA-DRA, HLA-DRB1, HLA-DRB3, HLA-DRB4, HLA-DRB5, HLA-H, HLTF, HM13, HMGB1,
HMMR, HNRNPA0, HNRNPA1, HNRNPA2B1, HNRNPA3, HNRNPAB, HNRNPC, HNRNPD, HNRNPDL, HNRNPF, HNRNPH1, HNRNPK, HNRNPL, HNRNPM, HNRNPR, HNRNPU, HNRNPUL1, HNRNPUL2, HOOK1, HOOK2, HRNR, HSD17B12, HSD17B4, HSDL2, HSP90AA1,
HSP90AA2P, HSP90AA4P, HSP90AB1, HSP90AB2P, HSP90AB4P, HSP90B1, HSPA12A, HSPA1B, HSPA4, HSPA5, HSPA6, HSPA8, HSPA9, HSPB1, HSPD1, HSPH1, HTATSF1, HTT, HUWE1, IARS1, IDH1, IDH2, IDS, IFFO2, IGF2BP1,
IGF2BP3, IK, IKBIP, IKBKB, IKBKE, IKBKG, ILF2, ILF3, ILK, ILKAP, IMMT, IMPDH2, INTS1, INTS12, INTS13, INTS3, INTS6, INTS8, IPCEF1, IPO5, IPO7, IPO8, IPO9, IQGAP1, IQGAP2,
IQGAP3, IRF9, IST1, ITGA6, ITGB1, ITGB2, ITGB4, ITPK1, JAK1, JUP, KANK1, KANK2, KANSL1, KARS1, KCTD12, KDM1A, KHDRBS1, KHSRP, KIF11, KIF1A, KIF20B, KIF21A, KIF27, KIF2A, KIF2C,
KIF4A, KIF5A, KIF5B, KIF5C, KIFBP, KIFC1, KLB, KLC1, KLC2, KLC4, KLHDC2, KMT2D, KNL1, KNSTRN, KNTC1, KPNA1, KPNA2, KPNB1, KRAS, KRT1, KRT10, KRT13, KRT14, KRT15, KRT16,
KRT17, KRT18, KRT19, KRT2, KRT4, KRT5, KRT6A, KRT6B, KRT7, KRT73, KRT77, KRT78, KRT8, KRT80, KRT9, KTI12, KTN1, LAMB2, LAMP1, LAMP2, LAMTOR3, LANCL1, LARP1, LARP4B, LARS1,
LAS1L, LBR, LCP1, LDHA, LDLRAP1, LEMD3, LENG9, LETM1, LGALS3, LGALS3BP, LGALS4, LGMN, LGR5, LIMA1, LIMS1, LIN7C, LLGL2, LMAN2, LMBR1, LMNA, LMO7, LPCAT1, LPCAT2, LRBA, LRCH4,
LRP10, LRPPRC, LRRC1, LRRC40, LRRC47, LRRC59, LRRC8C, LRWD1, LSG1, LTF, LUC7L2, LYN, LYZ, M6PR, MACF1, MAD1L1, MAD2L1, MAGED2, MAGEE2, MAP1B, MAP1S, MAP2K2, MAP2K3, MAP2K4, MAP2K7,
MAP3K11, MAP7, MAPK1, MAPK13, MAPK14, MAPK3, MAPK7, MAPK8, MAPK8IP3, MAPKAPK2, MAPKAPK3, MAPRE1, MARCKSL1, MARK1, MARK2, MARK3, MARK4, MARS1, MASTL, MATR3, MBD3, MCM2, MCM4, MCM6, MDN1,
MED12, MED12L, MED13, MED13L, MED14, MED15, MED16, MED17, MED20, MED23, MED24, MED25, MED26, MED27, MED29, MED4, MED8, MED9, MELK, MET, METTL13, MLEC, MLH1, MLKL, MOB1B,
MOB4, MOGS, MON2, MORC3, MORF4L1, MORF4L2, MOSPD2, MPO, MPP2, MRE11, MSH2, MSH6, MTA2, MTA3, MTDH, MTOR, MTPAP, MTREX, MTX1, MVB12A, MVP, MX1, MYBBP1A, MYH14, MYH9,
MYL6, MYO15B, MYO18A, MYO1E, MYO1F, MYO6, MYO7B, MYOF, NAA15, NAAA, NACA, NACC1, NAGLU, NAP1L1, NAPA, NAPG, NAT10, NBN, NCAPD2, NCAPG, NCAPH, NCKAP1L, NCLN, NCOR1, NCOR2,
NCSTN, NDC80, NDUFS1, NDUFS2, NDUFS3, NEDD1, NEK6, NEK9, NELFB, NELFCD, NEU1, NF1, NF2, NFIC, NFKB2, NIBAN1, NIBAN2, NIP7, NIPBL, NIPSNAP1, NIPSNAP2, NKIRAS2, NLRX1, NMT1, NOLC1,
NOMO1, NONO, NOP2, NOP58, NPM1, NQO2, NR2C2, NR2F2, NR2F6, NRAS, NRBP1, NRDC, NRG1, NSDHL, NSF, NSMCE3, NSUN2, NSUN5, NTPCR, NUAK1, NUCLEOLIN, NUDC, NUDT21, NUDT4, NUF2,
NUMA1, NUP107, NUP153, NUP155, NUP205, NUP210, NUP37, NUP50, NUP93, OGDH, OGDHL, OLA1, OPLAH, ORC2, ORC3, OSBP, OSBPL10, OSBPL11, OSBPL3, OSBPL8, OTULINL, OXSR1, PABPC1, PABPC3, PABPC4,
PABPN1, PACSIN2, PAICS, PAK1, PAK4, PARP1, PARP4, PARVA, PARVB, PAXIP1, PBRM1, PCBP1, PCBP2, PCF11, PCNT, PCTP, PCYOX1, PDCD10, PDCD4, PDCD6, PDCD6IP, PDHA1, PDHB, PDIA4, PDIA6,
PDLIM7, PDPK1, PDS5A, PDS5B, PDZD8, PELO, PELP1, PFKL, PFKM, PFKP, PGAM1, PGAM5, PGRMC1, PGRMC2, PHB1, PHB2, PHGDH, PHLDA2, PHLDA3, PHLDB1, PICALM, PICK1, PIGK, PIGR, PIGS,
PIK3C2B, PIK3R1, PIK3R4, PIKFYVE, PIM1, PIN1, PIP, PITPNA, PITPNB, PITPNM1, PKM, PKN1, PKN2, PKP3, PLA2G4A, PLA2G4B, PLAA, PLEC, PLEK2, PLEKHA1, PLEKHA2, PLEKHA5, PLEKHA7, PLEKHF2, PLEKHG3,
PLEKHH1, PLIN3, PLK1, PLLP, PLOD1, PLRG1, PLS1, PLS3, PMF1, PNN, POGZ, POLD1, POLE, POLR1A, POLR1C, POLR2A, POLR2B, POLR2E, POLR3D, POLR3E, POTEE, PPA2, PPFIA1, PPIA, PPL,
PPM1A, PPM1B, PPM1D, PPP1CA, PPP1CB, PPP1CC, PPP1R12A, PPP1R7, PPP1R9B, PPP2CA, PPP2CB, PPP2R1A, PPP2R1B, PPP2R2A, PPP4R3A, PPP5C, PPP6C, PPT1, PRAF2, PRCC, PRDX1, PRKAA1, PRKAA2, PRKAB1, PRKAB2,
PRKACA, PRKACB, PRKAG1, PRKAG2, PRKAR2A, PRKCA, PRKCD, PRKCSH, PRKDC, PRMT1, PRMT5, PRP4K, PRPF19, PRPF3, PRPF4, PRPF40A, PRPF6, PRPF8, PRR4, PRUNE2, PSAP, PSEN1, PSMA2, PSMA4, PSMA6,
PSMA7, PSMB1, PSMB4, PSMC1, PSMC2, PSMC3, PSMC4, PSMC5, PSMC6, PSMD1, PSMD11, PSMD12, PSMD13, PSMD14, PSMD2, PSMD3, PSMD4, PSMD6, PSMD7, PSTPIP2, PTBP1, PTBP2, PTBP3, PTGES2, PTK2,
PTK2B, PTOV1, PTP4A1, PTPN1, PTPN6, PTPN9, PUF60, PUM1, PUM2, PURA, PWP1, PYCR2, QARS, RAB10, RAB11A, RAB11B, RAB13, RAB14, RAB17, RAB18, RAB19, RAB1A, RAB1B, RAB20, RAB21,
RAB23, RAB25, RAB2A, RAB33B, RAB35, RAB3GAP1, RAB3GAP2, RAB43, RAB4A, RAB5A, RAB5B, RAB5C, RAB6A, RAB7A, RAB8A, RAB9A, RABAC1, RABEP1, RABL2A, RABL3, RABL6, RAC1, RAC2, RACGAP1, RACK1,
RAD18, RAD21, RAD23B, RAD50, RAE1, RAI14, RALA, RALB, RALY, RAN, RANBP1, RANBP17, RANBP2, RANGAP1, RAP1A, RAP1GDS1, RAP2B, RAPGEF4, RARS1, RASL11A, RAVER1, RB1, RBBP4, RBBP5, RBBP7,
RBM10, RBM14, RBM15, RBM17, RBM39, RBM4, RBM45, RBM7, RBMX, RBX1, RCOR1, RCOR3, RDH11, RDH13, REPS1, RFC2, RFC3, RFC4, RFC5, RFX1, RFX5, RHEB, RHOA, RHOF, RHOG,
RHOT1, RHOT2, RIC8A, RIF1, RIMS1, RIN1, RING1, RINT1, RIOK1, RMND1, RNF130, RNF17, RNF2, RNF32-DT, RNH1, RNPEP, ROCK1, ROCK2, RPL10, RPL10A, RPL11, RPL12, RPL13, RPL13A, RPL14,
RPL15, RPL17, RPL18, RPL18A, RPL19, RPL22, RPL23, RPL23A, RPL24, RPL27, RPL27A, RPL3, RPL30, RPL31, RPL35A, RPL36, RPL37A, RPL4, RPL5, RPL6, RPL7, RPL7A, RPL8, RPLP0, RPLP1,
RPN1, RPN2, RPS10, RPS11, RPS12, RPS13, RPS14, RPS15A, RPS16, RPS18, RPS19, RPS2, RPS20, RPS21, RPS23, RPS24, RPS25, RPS26, RPS27, RPS28, RPS29, RPS3, RPS3A, RPS4X, RPS5,
RPS6, RPS6KA1, RPS6KA2, RPS6KA3, RPS6KA4, RPS6KA5, RPS6KA6, RPS6KB2, RPS7, RPS8, RPS9, RPSA, RRAS, RRAS2, RRBP1, RRM1, RSF1, RSU1, RTCB, RTN3, RTN4, RUFY1, RUVBL1, RUVBL2, RXRB,
S100A8, S100A9, SACK1D, SACK1H, SACM1L, SAR1A, SARNP, SART1, SART3, SCAF8, SCAMP1, SCAMP2, SCAMP3, SCAMP4, SCARB2, SCCPDH, SCFD1, SCFD2, SCO2, SCP2, SCRIB, SCYL1, SCYL2, SDF4, SDHA,
SEC22B, SEC23A, SEC23B, SEC24C, SEC31A, SEC31B, SEC61A1, SEC61B, SEC61G, SEC63, SEH1L, SEL1L, SELENBP1, SENP3, SEPTIN10, SEPTIN11, SEPTIN14, SEPTIN2, SEPTIN7, SEPTIN8, SEPTIN9, SERBP1, SERPINB12, SERPINB8, SERPINH1,
SETX, SF3A1, SF3A2, SF3A3, SF3B1, SF3B2, SF3B3, SF3B4, SFI1, SFPQ, SFT2D2, SFT2D3, SFXN1, SFXN3, SGK3, SGPL1, SH2D3A, SH3BP1, SH3GL2, SH3GLB1, SH3GLB2, SHB, SHC1, SHD, SHOC2,
SHROOM3, SIGMAR1, SIK2, SIK3, SIN3A, SKP1, SLC1A5, SLC25A1, SLC25A12, SLC25A13, SLC25A24, SLC25A3, SLC25A33, SLC25A5, SLC30A9, SLC3A2, SLC7A5, SMAD2, SMAD4, SMARCA2, SMARCA4, SMARCA5, SMARCAD1, SMARCB1, SMARCC1,
SMARCC2, SMARCD1, SMARCE1, SMC1A, SMC2, SMC3, SMC4, SMCHD1, SMN2, SNAP23, SNAP29, SNAPC4, SNAPIN, SND1, SNF8, SNPH, SNRNP200, SNRNP40, SNRNP70, SNRPA, SNRPA1, SNRPB2, SNRPD1, SNRPD2, SNRPD3,
SNRPE, SNTB2, SNUPN, SNW1, SNX1, SNX12, SNX13, SNX14, SNX15, SNX17, SNX2, SNX27, SNX3, SNX4, SNX5, SNX6, SNX7, SNX8, SNX9, SPAG5, SPC25, SPECC1L, SPEN, SPR, SPTAN1,
SPTBN1, SPTLC1, SPTLC2, SQOR, SQSTM1, SREK1, SRP14, SRP19, SRP54, SRP68, SRP72, SRP9, SRPK1, SRPRA, SRPRB, SRRM1, SRRM2, SRSF1, SRSF11, SRSF2, SRSF3, SRSF4, SRSF5, SRSF6, SRSF7,
SSRP1, SSUH2, STAB1, STAG1, STAG2, STAM, STAMBPL1, STARD10, STARD5, STARD7, STAT1, STAT3, STAT5A, STAT5B, STAT6, STAU1, STEAP3, STK10, STK24, STK25, STK3, STK33, STK38, STK39, STK4,
STOML2, STRAP, STRIP1, STRN, STRN3, STRN4, STT3A, STT3B, STX12, STX16, STX17, STX18, STX3, STX4, STX5, STX7, STXBP2, STXBP3, STXBP5, SUB1, SUCLA2, SUGT1, SUMO1, SUN2, SUPT16H,
SUPV3L1, SURF4, SWAP70, SYK, SYMPK, SYNCRIP, SYNE2, SYNJ2BP, TAF12, TAF15, TAF5L, TAF9, TAGLN2, TANC2, TANK, TAOK1, TAOK3, TAP1, TAP2, TARDBP, TARS1, TBC1D1, TBC1D10B, TBC1D15, TBC1D17,
TBC1D4, TBC1D9B, TBCD, TBK1, TBKBP1, TBL1XR1, TCP1, TEC, TECR, TELO2, TFG, TFRC, TGFBRAP1, TGM3, THAP1, THOC1, THOC2, THRAP3, TIAL1, TIMM50, TJP1, TJP2, TLK1, TLK2, TLN1,
TLN2, TM9SF1, TM9SF4, TMED1, TMED10, TMED2, TMED9, TMEM109, TMEM161A, TMEM33, TMOD2, TMOD3, TMPO, TMX1, TNFAIP2, TNFAIP8, TNIK, TNK1, TNK2, TNPO1, TNPO2, TOM1, TOMM70, TOR1AIP1, TOX4,
TP53BP1, TP53BP2, TPD52, TPD52L2, TPM3, TPP1, TPR, TPX2, TRAFD1, TRAP1, TRAPPC3, TRAPPC4, TRAPPC5, TRIM21, TRIM24, TRIM28, TRIP12, TRIP13, TRMT1L, TRPS1, TRRAP, TRUB1, TSC1, TSG101, TSPAN8,
TTC19, TTC39B, TTI1, TTK, TTN, TUBA1B, TUBA1C, TUBA3E, TUBA4A, TUBAL3, TUBB, TUBB1, TUBB3, TUBB4A, TUBB4B, TUBB8, TUBG1, TUBGCP2, TUBGCP3, TUBGCP4, TUFM, TWF1, TXLNA, TXLNG, U2AF1,
U2AF2, U2SURP, UBA1, UBA5, UBA52, UBA7, UBC, UBE2M, UBE2N, UBE2Q1, UBE2S, UBE3C, UBL4A, UBN1, UCHL3, UCHL5, UCK2, UHRF1, ULK3, UMPS, UNC45A, UNC93B1, UPF1, UPF2, UQCRC2,
URGCP, USE1, USH1C, USO1, USP10, USP15, USP24, USP39, USP48, USP8, USP9X, UTRN, VAC14, VAMP3, VAMP7, VAMP8, VAPA, VAPB, VARS1, VASP, VAT1, VAV2, VCP, VDAC2, VIM,
VIPAS39, VPS11, VPS16, VPS18, VPS25, VPS26A, VPS28, VPS29, VPS33A, VPS33B, VPS35, VPS36, VPS37B, VPS39, VPS45, VPS4A, VPS4B, VPS51, VPS52, VRK1, VSNL1, VTA1, VTI1A, WAPL, WASF2,
WASH2P, WASHC2A, WASHC4, WASHC5, WASL, WDFY1, WDFY3, WDR18, WDR33, WDR5, WDR77, WIZ, WLS, WRNIP1, XPO1, XPO4, XPO5, XPO6, XPO7, XPOT, XRCC4, XRCC5, XRCC6, XRN2, YBEY,
YBX1, YBX3, YEATS4, YIF1A, YKT6, YLPM1, YME1L1, YTHDC2, YWHAB, YWHAE, YWHAG, YWHAQ, YWHAZ, YY1, ZBTB7C, ZC3H15, ZC3HC1, ZFPL1, ZFYVE1, ZMPSTE24, ZMYM2, ZMYM3, ZMYM4, ZNF326, ZNF609,
ZNF638, ZW10, ZWILCH, ZWINT
